# neurofibrillary tangle (GO:0097418)

Organism: Homo sapiens
Source: miEAA, GO Annotations indirect mature

microRNAs (115):
hsa-miR-205-5p hsa-miR-155-5p hsa-miR-3163 hsa-miR-4722-5p hsa-miR-3659 hsa-miR-30c-5p hsa-miR-485-5p hsa-miR-4796-3p hsa-miR-3157-3p hsa-miR-18a-3p hsa-miR-15b-5p hsa-miR-2861 hsa-miR-6889-5p hsa-miR-15a-5p hsa-miR-106b-5p hsa-miR-1237-5p hsa-miR-4443 hsa-miR-3191-5p hsa-miR-889-3p hsa-miR-17-3p hsa-miR-142-3p hsa-miR-4749-5p hsa-miR-527 hsa-miR-6503-5p hsa-miR-4793-5p
hsa-miR-5007-3p hsa-miR-124-3p hsa-miR-4505 hsa-miR-3678-3p hsa-miR-874-3p hsa-miR-510-3p hsa-miR-548s hsa-miR-6886-3p hsa-miR-16-5p hsa-miR-6873-3p hsa-miR-6731-5p hsa-miR-8085 hsa-miR-518a-5p hsa-miR-335-5p hsa-miR-4772-3p hsa-miR-6817-3p hsa-miR-30a-5p hsa-miR-7855-5p hsa-miR-2467-3p hsa-miR-4665-5p hsa-miR-330-5p hsa-miR-6884-5p hsa-miR-3152-3p hsa-miR-3158-5p hsa-miR-4254
hsa-miR-4706 hsa-miR-30d-5p hsa-miR-17-5p hsa-miR-30b-5p hsa-miR-326 hsa-miR-3116 hsa-miR-30e-5p hsa-miR-1275 hsa-miR-425-5p hsa-miR-6838-5p hsa-miR-2276-3p hsa-miR-4731-5p hsa-miR-98-5p hsa-miR-938 hsa-miR-4527 hsa-miR-1228-5p hsa-miR-520h hsa-miR-4781-5p hsa-miR-3677-5p hsa-miR-7110-3p hsa-miR-650 hsa-miR-525-5p hsa-miR-21-5p hsa-miR-873-5p hsa-miR-6803-5p
hsa-miR-4259 hsa-miR-1-3p hsa-miR-1184 hsa-miR-6741-5p hsa-miR-6764-3p hsa-miR-4661-3p hsa-miR-5586-3p hsa-miR-6846-5p hsa-miR-520g-3p hsa-miR-4486 hsa-let-7a-5p hsa-miR-3175 hsa-miR-3612 hsa-miR-1915-5p hsa-miR-922 hsa-miR-4697-5p hsa-miR-195-5p hsa-miR-571 hsa-miR-34c-5p hsa-miR-4312 hsa-miR-5787 hsa-miR-518c-5p hsa-miR-890 hsa-miR-4488 hsa-miR-3926
hsa-miR-548q hsa-miR-7109-5p hsa-miR-497-5p hsa-miR-6777-5p hsa-miR-6751-5p hsa-miR-8063 hsa-miR-6824-3p hsa-miR-25-5p hsa-miR-1286 hsa-miR-1205 hsa-miR-3121-3p hsa-miR-520a-5p hsa-miR-424-5p hsa-miR-6848-5p hsa-miR-4760-3p
